Organism: Homo sapiens
Source: Harmonizome dataset CORUM Protein Complexes
Set type: protein complex
Association: protein-protein complex associations from curated complexes
Measurement: association by literature curation

Genes (10):
- UQCRB (ubiquinol-cytochrome c reductase binding protein)
- UQCRC2 (ubiquinol-cytochrome c reductase core protein 2)
- UQCRQ (ubiquinol-cytochrome c reductase complex III subunit VII)
- UQCRHL (ubiquinol-cytochrome c reductase hinge protein like)
- UQCR11 (ubiquinol-cytochrome c reductase, complex III subunit XI)
- UQCRC1 (ubiquinol-cytochrome c reductase core protein 1)
- UQCR10 (ubiquinol-cytochrome c reductase, complex III subunit X)
- MT-CYB (mitochondrially encoded cytochrome b)
- UQCRFS1 (ubiquinol-cytochrome c reductase, Rieske iron-sulfur polypeptide 1)
- CYC1 (cytochrome c1)

Gene list: Cytochrome bc1-complex (EC 1.10.2.2), mitochondrial
Link: http://mips.helmholtz-muenchen.de/genre/proj/corum/complexdetails.html?id=495
